# hereditary spastic paraplegia 84

Organism: Mus musculus
Source: Alliance of Genome Resources disease annotations
Evidence codes: IEA electronic annotation

A hereditary spastic paraplegia characterized by onset in the first 2 decades of life of slowly progressive walking difficulties due to lower limb weakness, stiffness, and spasticity that has material basis in homozygous or compound heterozygous mutation in the PI4KA gene on chromosome 22q11.21.

Associated genes (1):
- Pi4ka (phosphatidylinositol 4-kinase alpha): implicated via orthology, IEA based on PI4KA (Hsa)

Identifier: DOID:0112347
Synonyms: spastic paraplegia 84 autosomal recessive; SPG84
Parent terms: is a autosomal recessive disease; is a hereditary spastic paraplegia
